APAF1
Homo sapiens, Harmonizome dataset Pathway Commons Protein-Protein Interactions

apoptotic peptidase activating factor 1. This gene encodes a cytoplasmic protein that initiates apoptosis. This protein contains several copies of the WD-40 domain, a caspase recruitment domain (CARD), and an ATPase domain (NB-ARC). Upon binding cytochrome c and dATP, this protein forms an oligomeric apoptosome. The apoptosome binds and cleaves caspase 9 preproprotein, releasing its mature, activated form. Activated caspase 9 stimulates the subsequent caspase cascade that commits the cell to apoptosis. Alternative splicing results in several transcript variants encoding different isoforms. [provided by RefSeq, Jul 2008] (NCBI Entrez Gene Database, 317)

Link: http://www.ncbi.nlm.nih.gov/gene/317
Set type: interacting protein
Association: protein-protein associations from low-throughput or high-throughput protein-protein interaction data
Measurement: association by data aggregation

Genes (30):
- APIP (APAF1 interacting protein)
- AVEN (apoptosis and caspase activation inhibitor)
- BCL2L1 (BCL2 like 1)
- BCL2L10 (BCL2 like 10)
- BIRC2 (baculoviral IAP repeat containing 2)
- BIRC3 (baculoviral IAP repeat containing 3)
- CASP3 (caspase 3)
- CASP4 (caspase 4)
- CASP6 (caspase 6)
- CASP7 (caspase 7)
- CASP8 (caspase 8)
- CASP9 (caspase 9)
- CYC1 (cytochrome c1)
- CYCS (cytochrome c, somatic)
- DIABLO (diablo IAP-binding mitochondrial protein)
- ELAVL1 (ELAV like RNA binding protein 1)
- FAS (Fas cell surface death receptor)
- FEM1B (fem-1 homolog B)
- HIP1 (huntingtin interacting protein 1)
- HSP90AA1 (heat shock protein 90 alpha family class A member 1)
- HSPA1B (heat shock protein family A (Hsp70) member 1B)
- HSPA4 (heat shock protein family A (Hsp70) member 4)
- NLRP1 (NLR family pyrin domain containing 1)
- PPP1CA (protein phosphatase 1 catalytic subunit alpha)
- RAF1 (Raf-1 proto-oncogene, serine/threonine kinase)
- TOP1 (DNA topoisomerase I)
- TRIAP1 (TP53 regulated inhibitor of apoptosis 1)
- UBC (ubiquitin C)
- XIAP (X-linked inhibitor of apoptosis)
- YWHAE (tyrosine 3-monooxygenase/tryptophan 5-monooxygenase activation protein epsilon)
